Organism: Homo sapiens
Source: Enrichr library Reactome 2022
Set type: genes taking part in a curated pathway
Resource: https://reactome.org/download-data

Genes (13):
FGFRL1, FGF22, SPRED2, FGF10, FGF17, FGF3, FGF13, FGF18, FGF8, FGF23, FGF5, SPRED1, FGF4

Set: FGFRL1 Modulation Of FGFR1 Signaling R-HSA-5658623
